positive regulation of skeletal muscle hypertrophy
Gallus gallus, Gene Ontology annotations

Any process that activates or increases the frequency, rate or extent of skeletal muscle hypertrophy.

Identifier: GO:1904206
Synonyms: up regulation of skeletal muscle hypertrophy; up-regulation of skeletal muscle hypertrophy; upregulation of skeletal muscle hypertrophy
Parent terms: is a positive regulation of muscle hypertrophy; is a positive regulation of muscle adaptation; is a regulation of skeletal muscle hypertrophy
Regulates: positively regulates skeletal muscle hypertrophy
Aspect: biological process
Evidence codes: IEA electronic annotation

Genes annotated directly (1):
- TMEM8C (transmembrane protein 8C): involved in, IEA
